Trimeresurus albolabris: curated Gene Ontology annotations
Source: UniProt-GOA
Evidence codes: EXP inferred from experiment; IDA direct assay

venom-mediated platelet aggregation (biological process, GO:0044478)
- P0DJL1 (Snaclec alboluxin subunit beta): involved in, IDA PMID:12008953

extracellular region (cellular component, GO:0005576)
- P62384 (Disintegrin albolabrin): located in, EXP PMID:2191722
- P0DJL1: located in, IDA PMID:12008953

other organism cell membrane (cellular component, GO:0044218)
- P0DJL1: located in, IDA PMID:12008953
